Gene list: Ectopia pupillae
Species: Homo sapiens
Database: Enrichr library Rare Diseases AutoRIF ARCHS4 Predictions
Set type: genes associated with a disease
Resource: https://amp.pharm.mssm.edu/geneshot/

Genes (200):
TLN1, MST1, TNS2, H6PD, RRBP1, GLUD1, ITIH1, F7, PXDC1, MGAT4B, CERS2, ACADVL, CFB, RXRA, SELENOP, C8B, SEC16B, KIF1C, UPF1, AGPAT3, ACSM5, TAOK2, ANO6, SLC4A2, NACC2,
PLXNB2, INPPL1, HSD17B6, PHRF1, SERPING1, MAT1A, SCAF1, HPX, C2, ANGPTL3, POR, OGFR, BAG6, LASP1, NFE2L1, ZDHHC5, PRODH2, F11, SLC39A7, TNS3, AFM, TPCN1, CDC42BPB, BOK, RUSF1,
ARHGEF10L, TMBIM1, ADH1A, UGT2B10, ORM2, SPTBN1, AGT, SH3PXD2A, SAA4, MBL2, PC, ZC3H7B, MYH9, ZSWIM8, SLC12A4, RP5-966M1.6, P4HB, CFH, HDLBP, SUPT6H, F2, ASGR2, DNM2, SNX33, C8A,
GRINA, SBF1, VTN, ANAPC2, MINK1, INF2, LAMP1, TGOLN2, TMEM259, PLEKHM2, SERPINF1, SLC22A7, AMBP, NUCB1, ISY1-RAB43, GAK, ERF, SERPINA4, MGAT1, C3, C1R, SMG5, NCOR2, UGT2B4, TDO2,
AOX1, ITIH3, SLC2A2, TMEM63B, ARHGEF2, LRP1, COL18A1, C4A, PTPN23, DPYS, CHPF2, PPP6R2, CYP2C8, ABCG8, GJB1, SERPIND1, UGT2B7, CD81, ITIH4, MTND4P20, SERPINC1, AKT1, APOH, APOC3, IL13RA1,
CFHR5, PNPLA6, SLC22A1, TBC1D2B, BAAT, SDF4, CLPTM1, FURIN, NDST1, TF, HAO1, GANAB, ATRN, SERPINF2, MAPKAPK2, MAOB, CIC, C1RL, C1S, APOC1, MOGS, TMEM127, ABL1, PROC, HGD,
ADH6, APOC4-APOC2, HPN, PCYT2, LRP5, SEPTIN9, PRKACA, FGA, SLCO1B1, SLC39A14, CYP2C9, NAGLU, FTCD, HPR, ANKRD52, TSPAN9, SLC38A3, NID1, PPP1R12C, CPB2, ALB, FGB, KHNYN, OAF, LAMB2,
TFE3, PLG, C4B, ALDH4A1, FGL1, KNG1, NOP9, AGXT, TBC1D9B, UGT1A4, F9, APOA5, ORM1, SLC38A10, ARHGEF11, C4BPA, ATXN7L3, PAH, CHMP4B, NOMO1, EPHX1, SERPINA1, ARG1, SEC61A1, GAA
